# HSC3 UPPER AERODIGESTIVE TRACT

Organism: Homo sapiens
Source: Enrichr library Cancer Cell Line Encyclopedia
Set type: genes highly expressed in a cancer cell line relative to other lines
Resource: https://portals.broadinstitute.org/ccle/home

Genes (63):
- LOC286177 (uncharacterized LOC286177)
- KCNJ15 (potassium inwardly rectifying channel subfamily J member 15)
- IL1B (interleukin 1 beta)
- COL17A1 (collagen type XVII alpha 1 chain)
- PRAMEF11 (PRAME family member 11)
- ARTN (artemin)
- LOC100505904
- LPAR3 (lysophosphatidic acid receptor 3)
- CIDEA (cell death inducing DFFA like effector a)
- LOC100506216
- SAMD3 (sterile alpha motif domain containing 3)
- PPP4R4 (protein phosphatase 4 regulatory subunit 4)
- RNASE7 (ribonuclease A family member 7)
- CRYGA (crystallin gamma A)
- CST8 (cystatin 8)
- GJB5 (gap junction protein beta 5)
- CYP27B1 (cytochrome P450 family 27 subfamily B member 1)
- BNC1 (basonuclin zinc finger protein 1)
- CST13P (cystatin 13, pseudogene)
- IL24 (interleukin 24)
- CSF2 (colony stimulating factor 2)
- LOC100507429
- PLEKHG7 (pleckstrin homology and RhoGEF domain containing G7)
- SYT16 (synaptotagmin 16)
- LOC100144597
- NLRP10 (NLR family pyrin domain containing 10)
- PTHLH (parathyroid hormone like hormone)
- RAMP3 (receptor activity modifying protein 3)
- GRID2 (glutamate ionotropic receptor delta type subunit 2)
- LOC100130964 (ADAM metallopeptidase domain 3A-like)
- KRT6C (keratin 6C)
- NMBR (neuromedin B receptor)
- MIR205 (microRNA 205)
- RTP3 (receptor transporter protein 3)
- IL1A (interleukin 1 alpha)
- SACK1B (scaffolding CK1 anchoring protein B)
- SOX15 (SRY-box transcription factor 15)
- MRGPRX3 (MAS related GPR family member X3)
- KRTAP19-3 (keratin associated protein 19-3)
- CCDC63 (coiled-coil domain containing 63)
- CDH20 (cadherin 20)
- SH2D5 (SH2 domain containing 5)
- LOC100505758
- CCN6 (cellular communication network factor 6)
- CNTN1 (contactin 1)
- TMEM40 (transmembrane protein 40)
- INSRR (insulin receptor related receptor)
- LOC646268
- TRIML2 (tripartite motif family like 2)
- APLN (apelin)
- KHDC1L (KH domain containing 1 like)
- CLCA3P (chloride channel accessory 3, pseudogene)
- DUSP11 (dual specificity phosphatase 11)
- CYP2A7 (cytochrome P450 family 2 subfamily A member 7)
- BRMS1 (BRMS1 transcriptional repressor and anoikis regulator)
- KRT14 (keratin 14)
- UPP2 (uridine phosphorylase 2)
- OR2L1P (olfactory receptor family 2 subfamily L member 1 pseudogene)
- DGCR11 (DiGeorge syndrome critical region gene 11)
- SUN3 (Sad1 and UNC84 domain containing 3)
- CFAP251 (cilia and flagella associated protein 251)
- WNT7A (Wnt family member 7A)
- XK (X-linked Kx blood group antigen, Kell and VPS13A binding protein)
